# TG(14:1(9Z)/20:1(11Z)/18:3(9Z,12Z,15Z))

Organism: Homo sapiens
Source: Harmonizome dataset HMDB Metabolites of Enzymes
Set type: metabolite
Association: protein-metabolite associations by manual literature curation
Measurement: association by literature curation

Genes (34):
- APOA1 (apolipoprotein A1)
- APOA4 (apolipoprotein A4)
- APOA5 (apolipoprotein A5)
- APOB (apolipoprotein B)
- APOC3 (apolipoprotein C3)
- APOE (apolipoprotein E)
- CD36 (CD36 molecule (CD36 blood group))
- CEL (carboxyl ester lipase)
- CES1 (carboxylesterase 1)
- CETP (cholesteryl ester transfer protein)
- CPT1A (carnitine palmitoyltransferase 1A)
- CPT1B (carnitine palmitoyltransferase 1B)
- CPT2 (carnitine palmitoyltransferase 2)
- DGAT1 (diacylglycerol O-acyltransferase 1)
- DGAT2 (diacylglycerol O-acyltransferase 2)
- LIPA (lipase A, lysosomal acid type)
- LIPC (lipase C, hepatic type)
- LIPE (lipase E, hormone sensitive type)
- LIPF (lipase F, gastric type)
- LIPG (lipase G, endothelial type)
- LPL (lipoprotein lipase)
- MGLL (monoglyceride lipase)
- MOGAT1 (monoacylglycerol O-acyltransferase 1)
- MOGAT2 (monoacylglycerol O-acyltransferase 2)
- MOGAT3 (monoacylglycerol O-acyltransferase 3)
- MTTP (microsomal triglyceride transfer protein)
- P4HB (prolyl 4-hydroxylase subunit beta)
- PLB1 (phospholipase B1)
- PNLIP (pancreatic lipase)
- PNLIPRP1 (pancreatic lipase related protein 1)
- PNLIPRP2 (pancreatic lipase related protein 2 (gene/pseudogene))
- PNPLA3 (patatin like domain 3, 1-acylglycerol-3-phosphate O-acyltransferase)
- PNPLA4 (patatin like domain 4, phospholipase and triacylglycerol lipase)
- SLC27A1 (solute carrier family 27 member 1)

Link: http://www.hmdb.ca/metabolites/HMDB47993
